Disease: autosomal recessive nonsyndromic deafness 37
Species: Homo sapiens
Database: Alliance of Genome Resources disease annotations
Description: An autosomal recessive nonsyndromic deafness that is characterized by prelingual onset and has material basis in mutation in the MYO6 gene on chromosome 6q14.
Identifier: DOID:0110495
Synonyms: autosomal recessive deafness 37; AUTOSOMAL RECESSIVE NONSYNDROMIC HEARING LOSS 37; DFNB37
Parent terms: is a autosomal recessive nonsyndromic deafness
Evidence codes: IAGP association of genotype and phenotype; IEA electronic annotation

Associated genes (1):
- MYO6 (myosin VI): implicated via orthology, IEA based on Myo6 (Mmu) | implicated, IAGP
